DHRS4-AS1
Homo sapiens, miEAA, NPInter mature

microRNAs (76):
- hsa-miR-154-3p
- hsa-miR-326
- hsa-miR-370-3p
- hsa-miR-193b-3p
- hsa-miR-6088
- hsa-miR-378i
- hsa-miR-422a
- hsa-miR-485-3p
- hsa-miR-433-3p
- hsa-miR-6866-3p
- hsa-miR-33a-3p
- hsa-miR-302b-3p
- hsa-miR-33b-3p
- hsa-miR-18b-5p
- hsa-miR-214-5p
- hsa-miR-130b-3p
- hsa-miR-4735-5p
- hsa-miR-6504-3p
- hsa-miR-876-5p
- hsa-miR-3064-3p
- hsa-miR-328-3p
- hsa-miR-34c-5p
- hsa-miR-195-3p
- hsa-miR-378d
- hsa-miR-301b-3p
- hsa-miR-129-2-3p
- hsa-miR-212-5p
- hsa-miR-196b-3p
- hsa-miR-449b-3p
- hsa-miR-454-3p
- hsa-miR-378a-5p
- hsa-miR-379-3p
- hsa-miR-378c
- hsa-miR-378e
- hsa-miR-3666
- hsa-miR-18a-3p
- hsa-miR-127-5p
- hsa-miR-149-3p
- hsa-miR-494-3p
- hsa-miR-330-3p
- hsa-miR-665
- hsa-miR-16-1-3p
- hsa-miR-204-3p
- hsa-miR-19b-1-5p
- hsa-miR-670-5p
- hsa-miR-129-5p
- hsa-miR-760
- hsa-miR-4458
- hsa-miR-4770
- hsa-miR-133b
- hsa-miR-3167
- hsa-miR-539-3p
- hsa-miR-3184-3p
- hsa-miR-4295
- hsa-miR-532-3p
- hsa-miR-6835-3p
- hsa-miR-211-3p
- hsa-miR-329-3p
- hsa-miR-652-3p
- hsa-miR-331-3p
- hsa-miR-339-5p
- hsa-miR-34a-3p
- hsa-miR-378f
- hsa-miR-188-3p
- hsa-miR-423-5p
- hsa-miR-362-5p
- hsa-miR-378h
- hsa-miR-3529-5p
- hsa-miR-378b
- hsa-miR-449a
- hsa-miR-130a-3p
- hsa-miR-6893-3p
- hsa-miR-301a-3p
- hsa-miR-346
- hsa-miR-493-5p
- hsa-miR-143-3p
